microRNA set: angiotensin-mediated vasoconstriction involved in regulation of systemic arterial blood pressure (GO:0001998)
Species: Rattus norvegicus
Database: miEAA, GO Annotations indirect mature

microRNAs (3):
- rno-miR-141-3p
- rno-miR-133a-5p
- rno-miR-1-3p
